Organism: Homo sapiens
Source: Harmonizome dataset GAD Gene-Disease Associations
Set type: disease
Association: gene-disease associations curated from genetic association studies
Measurement: genetic association by data aggregation from genome-wide association and other genetic association studies

Genes (17):
- ARG1 (arginase 1)
- ARG2 (arginase 2)
- CCL5 (C-C motif chemokine ligand 5)
- CD14 (CD14 molecule)
- EDN1 (endothelin 1)
- IL13 (interleukin 13)
- IL3 (interleukin 3)
- LTC4S (leukotriene C4 synthase)
- MIF (macrophage migration inhibitory factor)
- MUC1 (mucin 1, cell surface associated)
- MUC2 (mucin 2, oligomeric mucus/gel-forming)
- MUC4 (mucin 4, cell surface associated)
- MUC5AC (mucin 5AC, oligomeric mucus/gel-forming)
- MUC5B (mucin 5B, oligomeric mucus/gel-forming)
- NOD2 (nucleotide binding oligomerization domain containing 2)
- NOS2 (nitric oxide synthase 2)
- TIMELESS (timeless circadian regulator)

Gene list: asthma; atopy
disease cluster belonging to disease group immune (Genetic Association Database)
